CTSC (Homo sapiens): relations recorded in MSigDB transcription factor motif sets

CTSC has its expression controlled by HLF; LEF1; PITX2.